regulation of transcription of nucleolar large rRNA by RNA polymerase I (GO:1901836)
Homo sapiens, miEAA, GO Annotations indirect mature

microRNAs (4):
- hsa-miR-125a-5p
- hsa-miR-125b-5p
- hsa-miR-335-5p
- hsa-miR-34a-5p
